Relations of Homo sapiens EGFL7 in MSigDB transcription factor motif sets, through Pathway Commons

EGFL7 has its expression controlled by ELK1; ETS1; ETS2; FOXA1; GATA1; GATA4; STAT6.